Pachydermoperiostosis
Homo sapiens, Enrichr library Rare Diseases AutoRIF ARCHS4 Predictions

Set type: genes associated with a disease
Resource: https://amp.pharm.mssm.edu/geneshot/

Genes (200):
ABCD1, ACSL1, ADGRE2, ADORA2A, AMPD3, ANO6, ANPEP, ANXA11, AP5B1, APOL6, ARAP1, ARHGAP31, ARHGEF11, ARHGEF2, ARSA, BCL3, C1QA, C1QC, C1R, C1S, CAPZB, CASP5, CCR5, CCRL2, CD14,
CD163, CD274, CD4, CD40, CD68, CEBPB, CEBPD, CREG1, CSF1R, CSRNP1, CTDSP1, CTSA, CTSB, CTSD, CTSZ, CXCL16, DHX58, DNM2, DRAM1, EFHD2, EHBP1L1, EHD1, ELF4, ELL, EMILIN2,
EML3, ENG, EPAS1, ETS2, FCGRT, FERMT3, FLVCR2, FOSL2, FTL, FURIN, GAA, GAK, GBP2, GNAI2, GNS, GPR108, GPR84, GRAMD1A, GRINA, GRN, GSN, H6PD, HCK, HELZ2, HLA-E,
ICAM1, IER3, IFNGR2, IL10, IL10RA, IL13RA1, IL27, INF2, IRAK2, ITGAX, ITM2B, KCNQ1, LACTB, LAMP1, LGALS9, LILRB2, LILRB4, LILRB5, LRP1, LRP10, LRRC32, MAN2B1, MAP2K3, MAPKAPK2, METRNL,
MGAT1, MMP19, MOB3C, MSC, MVP, MYO9B, NFKB1, NFKB2, NINJ1, NIPAL4, NPL, NUCB1, OASL, OGFR, PARP10, PFKFB3, PIK3R5, PILRA, PIM3, PLAUR, PLEKHM2, PLEKHO2, PLXND1, PML, PNPLA6,
PPARD, PPP1R18, PRKCD, PSAP, PSTPIP2, PXDC1, RAB5C, RAB7B, RELB, RHOG, RIPK1, RNF19B, RXRA, SBNO2, SDF4, SECTM1, SERPING1, SHFL, SIGLEC1, SIGLEC9, SIRPA, SLAMF7, SLC15A3, SLC43A2, SLC66A2,
SLC8B1, SNX9, SOCS1, SOCS3, SOD2, SPHK1, SPI1, SPSB1, SQOR, SRC, STAB1, STAT3, STAT5A, STAT6, STK40, STOM, STX11, STXBP2, SUSD6, TAP1, TBC1D2B, TCIRG1, TEP1, TGOLN2, TICAM1,
TLN1, TLR2, TMBIM1, TMEM127, TMEM140, TNFAIP2, TNFRSF14, TNFRSF1A, TNFRSF1B, TNIP1, TNS3, TOM1, TPCN1, TPP1, TRAF1, TRIM25, TRIP10, TYMP, UNC93B1, VASP, WDR1, WDR81, ZC3H12A, ZNFX1, ZYX
